# reduced linear vestibular evoked potential

Organism: Mus musculus
Source: Mouse Genome Informatics, Mammalian Phenotype annotations of single-gene genotypes

reduction of the biphasic response elicited by linear acceleration transients (usually jerk pulses to an animal's head)

Genes whose perturbation gives this phenotype (14):
- Clrn1 (clarin 1): Clrn1<tm1.1Kuna>/Clrn1<tm1.1Kuna> PMID:19414487
- Slc4a11 (solute carrier family 4, sodium bicarbonate transporter-like, member 11): Slc4a11<Gt(OST443317)Lex>/Slc4a11<Gt(OST443317)Lex> PMID:19586905
- Myo6 (myosin VI): Myo6<sv>/Myo6<+> PMID:16235133
- Espn (espin): Espn<je>/Espn<+> PMID:16235133
- Ctnna2 (catenin alpha 2): Ctnna2<cdf>/Ctnna2<cdf> PMID:16235133
- Sptbn4 (spectrin beta, non-erythrocytic 4): Sptbn4<qv-lnd2J>/Sptbn4<+> PMID:16235133
- Atp2b2 (ATPase, Ca++ transporting, plasma membrane 2): Atp2b2<dfw-2J>/Atp2b2<+> PMID:16235133
- Qki (quaking, KH domain containing RNA binding): Qki<qk-v>/Qki<qk-v> PMID:16235133
- Grxcr2 (glutaredoxin, cysteine rich 2): Grxcr2<tm1.1Dck>/Grxcr2<tm1.1Dck> PMID:30157177
- Mbp (myelin basic protein): Mbp<shi>/Mbp<+> PMID:16235133; Mbp<shi>/Mbp<shi> PMID:16235133
- Ush1g (USH1 protein network component sans): Ush1g<js>/Ush1g<+> PMID:16235133
- Wnt1 (WNT family member 1): Wnt1<sw>/Wnt1<sw> PMID:16235133
- Grid2 (glutamate receptor, ionotropic, delta 2): Grid2<Lc>/Grid2<+> PMID:16235133; Grid2<ho-4J>/Grid2<ho-4J> PMID:16235133
- Coch (cochlin): Coch<tm1Mrtn>/Coch<tm1Mrtn> PMID:18697796; Coch<tm1.1Stw>/Coch<tm1.1Stw> PMID:21073934; Coch<tm1.1Stw>/Coch<+> PMID:21073934

Identifier: MP:0004814
Parent terms: is a abnormal linear vestibular evoked potential
